Macrocytosis
Homo sapiens, Harmonizome dataset DisGeNET Gene-Disease Associations

condition in which erythrocytes are larger than normal in size (Mammalian Phenotype Ontology, MP_0000248)

Link: https://www.disgenet.org/browser/0/1/0/C1838656
Set type: disease
Association: gene-disease associations curated from genetic association studies
Measurement: genetic association by data aggregation from genome-wide association and other genetic association studies

Genes (13):
ACTN1 ADA ADH1B ALDH2 ETV6 G6PD HP KLF13 MYH9 PMCH RPS19 TERT TRPM1
